LATS1 (large tumor suppressor kinase 1)
Homo sapiens, KEA3, PhosphoSitePlus 2021 library

Content: substrates from PhosphoSitePlus

Substrates (10):
- AMOT (angiomotin)
- CDC26 (cell division cycle 26)
- INCENP (inner centromere protein)
- KIF23 (kinesin family member 23)
- LATS1 (large tumor suppressor kinase 1)
- RAF1 (Raf-1 proto-oncogene, serine/threonine kinase)
- RPTOR (regulatory associated protein of MTOR complex 1)
- SASH1 (SAM and SH3 domain containing 1)
- WWTR1 (WW domain containing transcription regulator 1)
- YAP1 (Yes1 associated transcriptional regulator)
